KIF11
Homo sapiens, miEAA, miRTarBase mature

microRNAs (13):
hsa-miR-186-5p, hsa-miR-193b-3p, hsa-miR-30a-5p, hsa-miR-30b-5p, hsa-miR-30c-5p, hsa-miR-30d-5p, hsa-miR-30e-5p, hsa-miR-340-5p, hsa-miR-34a-5p, hsa-miR-4495, hsa-miR-6507-5p, hsa-miR-6516-3p, hsa-miR-96-3p
